Relations of Homo sapiens ITPRIP in curated interaction databases, through Pathway Commons

ITPRIP interacts with ASIC4 (IntAct/BioGRID) [PMID 28514442, 33961781]; ATP1B4 (BioGRID) [PMID 26186194]; BTNL2 (BioGRID) [PMID 33961781]; CACYBP (IntAct) [PMID 25036637]; CD1B (IntAct/BioGRID) [PMID 26186194, 28514442, 33961781]; CD79B (IntAct/BioGRID) [PMID 28514442]; CHRNE (BioGRID) [PMID 33961781]; CRLF2 (BioGRID) [PMID 33961781]; FBXO6 (BioGRID) [PMID 22268729]; FPR1 (BioGRID) [PMID 33961781]; GALNT8 (BioGRID) [PMID 33961781]; HTR3A (IntAct/BioGRID) [PMID 28514442, 33961781]; HTR3B (BioGRID) [PMID 33961781]; HTR3C (IntAct/BioGRID) [PMID 26186194, 28514442]; ITPR1 (HPRD) [PMID 16990268]; KIR2DS3 (BioGRID) [PMID 33961781]; LMNA (BioGRID) [PMID 32344865]; MAS1 (IntAct/BioGRID) [PMID 28514442, 33961781]; MLNR (BioGRID) [PMID 33961781]; NCEH1 (IntAct/BioGRID) [PMID 28514442, 33961781]; NLGN3 (IntAct/BioGRID) [PMID 25464930]; NRROS (IntAct/BioGRID) [PMID 28514442, 33961781]; NUP35 (BioGRID) [PMID 32344865]; P2RX2 (BioGRID) [PMID 33961781]; PCDHB1 (BioGRID) [PMID 33961781].
ITPRIP interacts with PCDHB11 (IntAct/BioGRID) [PMID 28514442]; PCDHB7 (BioGRID) [PMID 33961781]; PCDHGC5 (BioGRID) [PMID 33961781]; PGRMC2 (IntAct/BioGRID) [PMID 32296183, 35271311]; PIK3CA (IntAct) [PMID 34591642]; PLEKHA4 (BioGRID) [PMID 31091453]; PLTP (IntAct/BioGRID) [PMID 26186194, 28514442]; PRNP (BioGRID) [PMID 36543142]; PRPH2 (BioGRID) [PMID 33961781]; PSMB10 (BioGRID) [PMID 35271311]; PSMC5 (IntAct/BioGRID) [PMID 28514442, 33961781]; RASSF1 (IntAct/BioGRID) [PMID 24366813, 26186194, 28514442, 33961781]; RASSF3 (IntAct/BioGRID) [PMID 32296183]; RNF4 (BioGRID) [PMID 29180619]; SGTB (IntAct/BioGRID) [PMID 32296183]; SLC22A6 (IntAct/BioGRID) [PMID 28514442]; ST8SIA4 (IntAct/BioGRID) [PMID 28514442]; ST8SIA5 (BioGRID) [PMID 33961781]; STK4 (BioGRID) [PMID 35271311]; TCTN2 (IntAct/BioGRID) [PMID 28514442, 33961781]; TES (BioGRID) [PMID 28378594]; TLR2 (IntAct/BioGRID) [PMID 28514442]; TMED6 (IntAct/BioGRID) [PMID 28514442]; TMPRSS11B (IntAct/BioGRID) [PMID 28514442]; TRIM25 (BioGRID) [PMID 29117863].
ITPRIP interacts with TRIM67 (BioGRID) [PMID 36215168]; VAPA (BioGRID) [PMID 35271311]; VIRMA (BioGRID) [PMID 29507755]; VPS8 (BioGRID) [PMID 35271311].